Curated Gene Ontology annotations of one organism
Evidence codes: EXP inferred from experiment; IDA direct assay; IPI physical interaction; ISS sequence or structural similarity; NAS non-traceable author statement

assembly of large subunit precursor of preribosome (biological process, GO:1902626)
- rpmA (Large ribosomal subunit protein bL27): involved in, IDA PMID:11673426

chorismate biosynthetic process (biological process, GO:0009423)
- aroE (Shikimate dehydrogenase (NADP(+))): involved in, IDA PMID:17649975

fatty acid elongation (biological process, GO:0030497)
- fabI (Enoyl-[acyl-carrier-protein] reductase [NADH] FabI): involved in, ISS
- fabG (3-oxoacyl-[acyl-carrier-protein] reductase FabG): involved in, ISS

glycerol metabolic process (biological process, GO:0006071)
- glpK (Glycerol kinase): involved in, ISS

heme biosynthetic process (biological process, GO:0006783)
- hemN (Oxygen-independent coproporphyrinogen III oxidase): involved in, ISS

negative regulation of gene expression (biological process, GO:0010629)
- phoU (Phosphate-specific transport system accessory protein PhoU homolog): involved in, NAS PMID:15937186

negative regulation of phosphate metabolic process (biological process, GO:0045936)
- phoU: involved in, ISS

negative regulation of phosphate transmembrane transport (biological process, GO:2000186)
- phoU: involved in, NAS PMID:15937186

riboflavin biosynthetic process (biological process, GO:0009231)
- ribD2 (2,5-diamino-6-ribosylamino-4(3H)-pyrimidinone 5'-phosphate reductase): involved in, IDA PMID:18671734

ribosomal large subunit assembly (biological process, GO:0000027)
- rpmA: involved in, IDA PMID:11673426

shikimate metabolic process (biological process, GO:0019632)
- aroE: involved in, IDA PMID:17649975

tRNA guanine ribose methylation (biological process, GO:0002938)
- trmH (tRNA (guanosine(18)-2'-O)-methyltransferase): involved in, IDA PMID:12704200

DNA topoisomerase type II (double strand cut, ATP-hydrolyzing) complex (cellular component, GO:0009330)
- gyrA (Type 2 topoisomerase subunit A): part of, IPI with UniProtKB:O67137 PMID:21076033
- gyrB (Type 2 topoisomerase subunit B): part of, IDA PMID:21076033; part of, IPI with UniProtKB:O67108 PMID:21076033

cytoplasm (cellular component, GO:0005737)
- aspC (Probable aspartate/prephenate aminotransferase): located in, ISS
- glnA (Glutamine synthetase): located in, ISS
- gyrA: located in, ISS
- phoU: located in, IDA PMID:15937186
- nadB (L-aspartate oxidase): located in, ISS
- pdxA (4-hydroxythreonine-4-phosphate dehydrogenase): located in, ISS
- pheA (Bifunctional chorismate mutase/prephenate dehydratase): located in, ISS
- hemN: located in, ISS
- aq_1727 (2-dehydropantoate 2-reductase): located in, ISS
- dnaN (Beta sliding clamp): located in, ISS

cytosolic large ribosomal subunit (cellular component, GO:0022625)
- rpmA: part of, IDA PMID:11673426

membrane (cellular component, GO:0016020)
- sqr (Sulfide-quinone reductase): located in, EXP PMID:10816041; located in, EXP PMID:19487671

plasma membrane (cellular component, GO:0005886)
- yajC (Sec translocon accessory complex subunit YajC): located in, ISS

sigma factor antagonist complex (cellular component, GO:1903865)
- flgM (Anti-sigma-28 factor FlgM C-terminal domain-containing protein): part of, IDA PMID:15068809; part of, IDA PMID:20298817
- fliA (RNA polymerase sigma-70 domain-containing protein): part of, IDA PMID:15068809; part of, IDA PMID:20298817

(R)-citramalate synthase activity (molecular function, GO:0043714)
- cimA ((R)-citramalate synthase): enables, ISS

(S)-2-(5-amino-1-(5-phospho-D-ribosyl)imidazole-4-carboxamido) succinate lyase (fumarate-forming) activity (molecular function, GO:0070626)
- purB (Adenylosuccinate lyase): enables, ISS

2-amino-4-hydroxy-6-hydroxymethyldihydropteridine diphosphokinase activity (molecular function, GO:0003848)
- folK (2-amino-4-hydroxy-6-hydroxymethyldihydropteridine pyrophosphokinase): enables, ISS

2-dehydropantoate 2-reductase activity (molecular function, GO:0008677)
- aq_1727: enables, ISS

3'-5' DNA helicase activity (molecular function, GO:0043138)
- recG (ATP-dependent DNA helicase RecG): enables, ISS

3-oxoacyl-[acyl-carrier-protein] reductase (NADPH) activity (molecular function, GO:0004316)
- fabG: enables, ISS

4 iron, 4 sulfur cluster binding (molecular function, GO:0051539)
- hemN: enables, ISS

4-hydroxythreonine-4-phosphate dehydrogenase activity (molecular function, GO:0050570)
- pdxA: enables, ISS

5S rRNA binding (molecular function, GO:0008097)
- ctc (General stress protein CTC): NOT enables, IDA PMID:15236599

ATP hydrolysis activity (molecular function, GO:0016887)
- recG: enables, ISS

ATP:3'-cytidine-cytidine-tRNA adenylyltransferase activity (molecular function, GO:0052929)
- aq_411 (A-adding tRNA nucleotidyltransferase): enables, EXP PMID:25914059; enables, EXP PMID:11701927

CC tRNA cytidylyltransferase activity (molecular function, GO:0052927)
- aq_2158 (CC-adding tRNA nucleotidyltransferase): enables, EXP PMID:11701927; enables, EXP PMID:24389024

DNA negative supercoiling activity (molecular function, GO:0034335)
- gyrA: NOT enables, IDA PMID:21076033
- gyrB: NOT enables, IDA PMID:21076033

DNA topoisomerase type II (double strand cut, ATP-hydrolyzing) activity (molecular function, GO:0003918)
- gyrA: contributes to, IDA PMID:21076033
- gyrB: contributes to, IDA PMID:21076033

L-aspartate oxidase activity (molecular function, GO:0008734)
- nadB: enables, ISS

L-aspartate:2-oxoglutarate transaminase activity (molecular function, GO:0004069)
- aspC: enables, ISS

L-aspartate:prephenate transaminase activity (molecular function, GO:0033853)
- aspC: enables, ISS

L-malate dehydrogenase (NAD+) activity (molecular function, GO:0030060)
- mdh2 (Malate dehydrogenase 2): enables, ISS

N6-(1,2-dicarboxyethyl)AMP AMP-lyase (fumarate-forming) activity (molecular function, GO:0004018)
- purB: enables, ISS

NAD binding (molecular function, GO:0051287)
- gap (Glyceraldehyde-3-phosphate dehydrogenase): enables, ISS

NADP binding (molecular function, GO:0050661)
- fabG: enables, ISS
- aroE: enables, IDA PMID:17649975
- ribD2: enables, IDA PMID:18671734

RNA endonuclease activity (molecular function, GO:0004521)
- ago (Protein argonaute): enables, IDA PMID:16061186

S-methyl-5-thioadenosine phosphorylase activity (molecular function, GO:0017061)
- pgeF (Peptidoglycan editing factor PgeF): enables, ISS

UDP-3-O-acyl-N-acetylglucosamine deacetylase activity (molecular function, GO:0103117)
- lpxC (UDP-3-O-acyl-N-acetylglucosamine deacetylase): enables, EXP PMID:11148046; enables, EXP PMID:15705580

UDP-N-acetylmuramoyl-L-alanyl-D-glutamyl-meso-2,6-diaminopimelyl-D-alanyl-D-alanine:undecaprenyl-phosphate transferase activity (molecular function, GO:0051992)
- mraY (Phospho-N-acetylmuramoyl-pentapeptide-transferase): enables, EXP PMID:27088606; enables, EXP PMID:23990562; enables, EXP PMID:29459785

adenosine deaminase activity (molecular function, GO:0004000)
- pgeF: enables, ISS

antisigma factor binding (molecular function, GO:0045152)
- fliA: enables, IDA (has input UniProtKB:O66683) PMID:20298817; enables, IPI with UniProtKB:O66683 PMID:15068809

carbamoyl-phosphate synthase (ammonia) activity (molecular function, GO:0004087)
- carB1 (Carbamoyl phosphate synthase large chain, N-terminal section): enables, ISS
- carB2 (Carbamoyl phosphate synthase large chain, C-terminal section): enables, ISS

carbamoyl-phosphate synthase (glutamine-hydrolyzing) activity (molecular function, GO:0004088)
- carB1: enables, ISS
- carB2: enables, ISS

chorismate mutase activity (molecular function, GO:0004106)
- pheA: enables, ISS

coproporphyrinogen dehydrogenase activity (molecular function, GO:0051989)
- hemN: enables, ISS

cyclic pyranopterin monophosphate synthase activity (molecular function, GO:0061799)
- moaC (Cyclic pyranopterin monophosphate synthase): enables, ISS

dihydroorotase activity (molecular function, GO:0004151)
- pyrC (Dihydroorotase): enables, EXP PMID:24314009; enables, EXP PMID:15381710

disordered domain specific binding (molecular function, GO:0097718)
- fliA: enables, IPI with UniProtKB:O66683 PMID:20298817

enoyl-[acyl-carrier-protein] reductase (NADH) activity (molecular function, GO:0004318)
- fabI: enables, ISS

glucose-6-phosphate isomerase activity (molecular function, GO:0004347)
- aq_750 (Bifunctional phosphoglucose/phosphomannose isomerase): enables, ISS

glutamine synthetase activity (molecular function, GO:0004356)
- glnA: enables, ISS

glyceraldehyde-3-phosphate dehydrogenase (NAD+) (phosphorylating) activity (molecular function, GO:0004365)
- gap: enables, ISS

glycerol kinase activity (molecular function, GO:0004370)
- glpK: enables, ISS

guanine phosphoribosyltransferase activity (molecular function, GO:0052657)
- hpt (Hypoxanthine-guanine phosphoribosyltransferase): enables, ISS

hypoxanthine phosphoribosyltransferase activity (molecular function, GO:0004422)
- hpt: enables, ISS

identical protein binding (molecular function, GO:0042802)
- fabI: enables, ISS
- rnc (Ribonuclease 3): enables, IPI with UniProtKB:O67082 PMID:15016361; enables, IPI with UniProtKB:O67082 PMID:16216575
- dnaC (AAA+ ATPase domain-containing protein): enables, IPI with UniProtKB:O67056 PMID:19013274
- sqr: enables, IPI with UniProtKB:O67931 PMID:19487671
- ntrC1 (Transcriptional regulator (NtrC family)): enables, IPI with UniProtKB:O67198 PMID:21070941
- mraY: enables, IPI with UniProtKB:O66465 PMID:23990562; enables, IPI with UniProtKB:O66465 PMID:27088606
- mrcA (Penicillin-binding protein 1A): enables, IPI with UniProtKB:O66874 PMID:17360321
- dnaA (Chromosomal replication initiator protein DnaA): enables, IPI with UniProtKB:O66659 PMID:16829961; enables, IPI with UniProtKB:O66659 PMID:21964332
- selA (L-seryl-tRNA(Sec) selenium transferase): enables, IPI with UniProtKB:O67140 PMID:23559248
- pilT (AAA+ ATPase domain-containing protein): enables, IPI with UniProtKB:O66950 PMID:15629932; enables, IPI with UniProtKB:O66950 PMID:17355871

isocitrate dehydrogenase (NADP+) activity (molecular function, GO:0004450)
- icd (Isocitrate dehydrogenase [NADP]): enables, ISS

mannose-6-phosphate isomerase activity (molecular function, GO:0004476)
- aq_750: enables, ISS

methylenetetrahydrofolate reductase (NADH) activity (molecular function, GO:0106312)
- metF (5,10-methylenetetrahydrofolate reductase): enables, ISS

nucleotidyltransferase activity (molecular function, GO:0016779)
- spsI (Bifunctional IPC transferase and DIPP synthase): enables, IDA PMID:17526717

oxidoreductase activity, acting on the CH-OH group of donors, NAD or NADP as acceptor (molecular function, GO:0016616)
- ribD2: enables, IDA PMID:18671734

peptidoglycan glycosyltransferase activity (molecular function, GO:0008955)
- mrcA: enables, ISS

phosphatidate cytidylyltransferase activity (molecular function, GO:0004605)
- cdsA (Phosphatidate cytidylyltransferase): enables, ISS

phospho-N-acetylmuramoyl-pentapeptide-transferase activity (molecular function, GO:0008963)
- mraY: enables, IDA PMID:29459785; enables, IDA PMID:23990562; enables, IDA PMID:27088606

phosphotransferase activity, for other substituted phosphate groups (molecular function, GO:0016780)
- spsI: enables, IDA PMID:17526717

prephenate dehydratase activity (molecular function, GO:0004664)
- pheA: enables, ISS

protein binding (molecular function, GO:0005515)
- abcT3 (Transport permease protein): enables, IPI with UniProtKB:O67181 PMID:30778065; enables, IPI with UniProtKB:O67181 PMID:33443152
- abcT4 (ABC transporter domain-containing protein): enables, IPI with UniProtKB:O67182 PMID:30778065; enables, IPI with UniProtKB:O67182 PMID:33443152
- ntrC1: enables, IPI with UniProtKB:B5XST9 PMID:21070941

protein dimerization activity (molecular function, GO:0046983)
- ribD2: enables, IDA PMID:18671734

protein homodimerization activity (molecular function, GO:0042803)
- phoU: enables, IDA PMID:15937186

ribonuclease P activity (molecular function, GO:0004526)
- aq_880 (RNA-free ribonuclease P): enables, EXP PMID:29073018

ribosome binding (molecular function, GO:0043022)
- rpmA: enables, IDA PMID:11673426

serine-type D-Ala-D-Ala carboxypeptidase activity (molecular function, GO:0009002)
- mrcA: enables, ISS

shikimate 3-dehydrogenase (NADP+) activity (molecular function, GO:0004764)
- aroE: enables, IDA PMID:17649975

sigma factor antagonist activity (molecular function, GO:0016989)
- flgM: enables, IDA (has input UniProtKB:O67268) PMID:20298817

sulfide:quinone oxidoreductase activity (molecular function, GO:0070224)
- sqr: enables, NAS PMID:10816041; enables, NAS PMID:19487671

tRNA (guanine(18)-2'-O-ribose)-methyltransferase activity (molecular function, GO:0141100)
- trmH: enables, EXP PMID:12704200

tRNA (guanine(26)-N2/guanine(27)-N2)-dimethyltransferase activity (molecular function, GO:0160103)
- trm1 (tRNA (guanine(26)-N(2)/guanine(27)-N(2))-dimethyltransferase): enables, IDA PMID:21844194

tRNA dihydrouridine synthase activity (molecular function, GO:0017150)
- dus (Probable tRNA-dihydrouridine synthase): enables, ISS

thymidylate synthase (FAD) activity (molecular function, GO:0050797)
- thyX (Flavin-dependent thymidylate synthase): enables, ISS

transcription coregulator binding (molecular function, GO:0001221)
- flgM: enables, IPI with UniProtKB:O67268 PMID:15068809; enables, IPI with UniProtKB:O67268 PMID:20298817

zinc ion binding (molecular function, GO:0008270)
- trm1: enables, IDA PMID:21844194

Organism: Aquifex aeolicus VF5
